Organism: Gallus gallus
Source: Gene Ontology annotations
Aspect: biological process
Evidence codes: IBA biological aspect of ancestor; IEA electronic annotation; ISS sequence or structural similarity

Genes annotated directly (6):
- FLCN (folliculin): involved in, ISS; IEA
- GPR82 (G protein-coupled receptor 82): involved in, IBA
- PM20D1 (peptidase M20 domain containing 1): involved in, IEA; ISS
- PPARGC1B (PPARG coactivator 1 beta): involved in, IBA
- PPRC1 (peroxisome proliferator-activated receptor gamma, coactivator-related 1): involved in, IBA
- TSKU (tsukushi, small leucine rich proteoglycan): involved in, IEA; ISS

Genes annotated directly: involved in, IEA (19):
- A0A8V1A7R6
- ACACB (acetyl-CoA carboxylase beta)
- ALK (ALK receptor tyrosine kinase)
- AMPD1 (adenosine monophosphate deaminase 1)
- AMPD2 (adenosine monophosphate deaminase 2)
- AMPD3 (adenosine monophosphate deaminase 3)
- CD36 (CD36 molecule)
- CEBPA (CCAAT/enhancer binding protein alpha)
- DLL1 (delta like canonical Notch ligand 1)
- EIF4G1 (eukaryotic translation initiation factor 4 gamma 1)
- LEPR (leptin receptor)
- NR1D2 (nuclear receptor subfamily 1 group D member 2)
- NR4A3 (nuclear receptor subfamily 4 group A member 3)
- OMA1 (OMA1 zinc metallopeptidase)
- PASK (PAS domain containing serine/threonine kinase)
- SIRT1 (sirtuin 1)
- SQSTM1 (sequestosome 1)
- SUCNR1 (succinate receptor 1)
- TRPV4 (transient receptor potential cation channel subfamily V member 4)

Further genes annotated to more specific terms (8):
- APPL2 (adaptor protein, phosphotyrosine interacting with PH domain and leucine zipper 2)
- CNTN2 (contactin 2)
- GDF15 (growth differentiation factor 15)
- SCT (secretin)
- SORL1 (sortilin related receptor 1)
- STK39 (serine/threonine kinase 39)
- SYNGAP1 (synaptic Ras GTPase activating protein 1)
- WNK4 (WNK lysine deficient protein kinase 4)

GO term: energy homeostasis
Any process involved in the balance between food intake (energy input) and energy expenditure.
Identifier: GO:0097009
Parent terms: is a multicellular organismal-level homeostasis
Child terms with annotated genes: response to dietary excess (10)
